Layer 5 Glutamatergic Neuron, Intratelencephalon-Projecting CL0000679
Homo sapiens, Enrichr library Azimuth Cell Types 2021

Set type: marker genes of a cell type
Resource: https://azimuth.hubmapconsortium.org/

Genes (10):
CNTN5, POU6F2, RORB, TOX, IL1RAPL2, CHN2, FSTL4, FSTL5, CPNE4, CADPS2
